Gene set: eol1
Species: Homo sapiens
Database: Harmonizome dataset GeneRIF Biological Term Annotations
Set type: biological term
Association: gene-biological term associations from literature-supported statements describing functions of genes
Measurement: association by literature curation

Genes (11):
- CASP3 (caspase 3)
- CCL2 (C-C motif chemokine ligand 2)
- CSF2 (colony stimulating factor 2)
- FLT3 (fms related receptor tyrosine kinase 3)
- ICAM1 (intercellular adhesion molecule 1)
- MAPK8 (mitogen-activated protein kinase 8)
- MCL1 (MCL1 apoptosis regulator, BCL2 family member)
- NFKB1 (nuclear factor kappa B subunit 1)
- PDGFRA (platelet derived growth factor receptor alpha)
- PDGFRB (platelet derived growth factor receptor beta)
- PRKCD (protein kinase C delta)
